Organism: Sus scrofa
Source: Gene Ontology annotations
Aspect: molecular function
Evidence codes: IBA biological aspect of ancestor; IEA electronic annotation

Genes annotated directly (2):
- ABCC11 (ATP binding cassette subfamily C member 11): enables, IBA; IEA
- ABCC5 (ATP binding cassette subfamily C member 5): enables, IEA

Further genes annotated to more specific terms (18):
ANKH, LRRC8A, PANX1, SLC17A9, SLC25A17, SLC25A23, SLC25A24, SLC25A31, SLC25A4, SLC25A41, SLC25A42, SLC25A47, SLC25A5, SLC25A51, SLC25A53, SLC25A6, SLC35B1, SLC35B2

GO term: purine nucleotide transmembrane transporter activity
Enables the transfer of a purine nucleotide, any compound consisting of a purine nucleoside esterified with (ortho)phosphate, from one side of a membrane to the other.
Identifier: GO:0015216
Parent terms: is a nucleotide transmembrane transporter activity
Child terms with annotated genes: adenine nucleotide transmembrane transporter activity (18); guanine nucleotide transmembrane transporter activity (2); purine ribonucleotide transmembrane transporter activity (15); purine nucleotide uniporter activity (1)
